# AKAP8L (A-kinase anchoring protein 8 like)

Organism: Homo sapiens
Source: ChEA3, GTEx co-expression library
Content: the 300 genes whose expression follows the factor's most closely across GTEx samples

Co-expressed genes (300):
ATG4B, PABPN1, SAFB2, TSC2, PRKRIP1, ZNF875, SNRNP70, PARP6, MC1R, TUBGCP6, RHOT2, FZR1, CCDC57, LENG8, CRAMP1, PPP6R2, HDAC6, ZNF692, EDC4, POMT1, CIC, PIDD1, SNAPC4, PILRB, ZNF76,
ANAPC2, SCNN1D, NISCH, GIGYF1, HINFP, SEC31B, LMBR1L, LEMD2, RING1, L3MBTL1, PTOV1, SFI1, CLASRP, EME2, CCDC154, INTS11, CEP131, ZNF767P, TMEM259, BRAT1, SH2B1, CATSPER2, AFG3L1P, SPPL2B, ZNF821,
APBB3, FBRSL1, THOC1, LUC7L, TSC1, NEURL4, POGZ, DXO, CENPT, ACD, MELTF-AS1, RTEL1, AGAP6, BRF1, PHF1, ASIC3, SUGP2, CAPN10, SF1, TRMT2A, INPP5E, SUPT5H, GTF3C5, ATXN2L, MZF1,
STK11IP, DDX56, IFT172, PPP1R3E, FAM153CP, USP20, MATCAP1, NAA40, TEKTIP1, ANKS3, STK36, NDUFA6-DT, MORN1, RFX1, PICK1, E4F1, CNOT3, MAPK8IP3, SPG7, LUC7L3, IQCC, PHC1, PAN2, DPH7, PIGQ,
BRICD5, DMAP1, CDAN1, CFAP298, CIRBP, MAPKBP1, KMT5C, CABIN1, MAU2, SZT2, CDK5RAP3, IFT140, CHTF18, EZHIP, ZSWIM8, TMEM175, ERCC3, WDR90, ZFTRAF1, TSPYL2, MTA1, LRRC37A3, ZNF653, DDX17, BRD2,
HAUS5, FCSK, STRADA, SUGP1, LINC01089, SRSF5, CEP164, MIB2, ANKZF1, ZNF814, GRIPAP1, ARRDC1-AS1, CPSF1, CCDC24, TDRD6, INTS1, POMT2, RHOXF1, MRNIP, CDRT4, PNISR, C16orf86, ZNF793, ARHGEF11, NCAPH2,
FAM193A, LRCH4, TSSK3, ZNF638, WDR24, OSGEP, ZNF133, ZMPSTE24, AMH, HPS4, CAPRIN2, UEVLD, GPS1, ZNF606, ZNF335, SRRT, RIC3, WDR97, ZFYVE27, CCDC183, SLX4, DPP7, ZNF789, RBM6, PLCG1,
SIN3B, C19orf81, MAMDC4, XAB2, SBF1, PELP1, CXXC1, MADD, SYMPK, FBF1, ARHGAP33, LAS1L, AKT2, KAT8, PTPN23, SETD1A, WBP1, BRD8, PRKCZ-AS1, STAG3L5P, ZNF385C, AP1G2, CEP95, ANKRD54, CDK9,
GOLGA8A, VPS28, VAMP7, PIAS4, TMEM120B, LINC00174, CCDC66, UPF3A, CCDC183-AS1, WASH2P, CCDC180, ZMIZ2, ZNF177, CELSR3, IARS2, RHBDD3, YJU2B, TAOK2, WDR33, HNRNPA2B1, MARCHF9, PRANCR, NPEPL1, RABL2B, FAM153B,
EXTL3-AS1, PPIP5K1, PTDSS2, ZBTB17, IDUA, C2orf92, ZNF334, DHX30, MAN2C1, NEIL1, ATN1, PRPF40B, UBN2, CROCCP3, STRC, POLR1HASP, TXNDC9, NSUN5P1, TLE2, ZNF135, WFIKKN1, UPF1, HDGFL2, CLK3, SAFB,
CCNL2, HSF4, ZFYVE28, SF3B2, RBM5, NPRL2, CUL9, FAAH, CHKB, C2CD3, PLD6, IGDCC3, SYNE4, NINL, EWSR1, ARVCF, C20orf96, RNF139-DT, TDRP, MBD1, ZNF211, ENDOV, KAT2A, TUBGCP2, RXRB,
CLEC16A, RBM4B, ABCB9, TRIM17, MBD6, ILF3, TCF25, STK11, LRRC37B, CEP43, ZNF248, POLRMT, PPP1R37, CCAR2, MUTYH, FAM153A, COPS7B, WASHC5, REC8, HECTD4, MDC1, NAT9, TNFRSF25, RBM10, MXD4
